# Influenza A virus (A/New York/392/2004(H3N2)) matrix protein 1 (gene: M1)

Organism: Homo sapiens
Source: Enrichr library Virus-Host PPI P-HIPSTer 2020
Set type: human proteins that interact, or are predicted to interact, with a virus or viral protein
Resource: http://phipster.org/

Genes (35):
ABL1 APP ATM B2M BAG3 CDC16 CTNNB1 EPHX4 EZR GRB2 GRK2 HGS HSPA4 HSPA5 HSPA8 LIG4 MSN PEX5 PGAP1 PPME1 PTK2 PTK2B RAD23B RPL13 SIN3B
SRC STAT1 STAT3 TLN2 TRIM28 TUBA1A VARS1 YWHAE YWHAQ YWHAZ
